Organism: Homo sapiens
Source: Harmonizome dataset dbGAP Gene-Trait Associations
Set type: trait
Association: gene-trait associations curated from genetic association studies
Measurement: genetic association by data aggregation from genome-wide association and other genetic association studies

Genes (25):
FTO, BDNF-AS, KCNMA1, HOXB5, PAX5, NCAM2, NPC1, SOX6, LHFPL3, PCDH9, TTC28, WWOX, ITPR3, ALPK1, EML6, TIAM1, ANO3, TJP2, FBN2, RARB, RFTN1, RGS6, MACROD2, GPC6, MLN

Set: Obesity
An eating-related disorder in which excess body fat has accumulated to such an extent that health may be negatively affected. It is commonly defined as a body mass index (weight divided by height squared) of 30 kg/m2 or higher.. A status with BODY WEIGHT that is grossly above the acceptable or desirable weight, usually due to accumulation of excess FATS in the body. The standards may vary with age, sex, genetic or cultural background. In the BODY MASS INDEX, a BMI greater than 30.0 kg/m2 is considered obese, and a BMI greater than 40.0 kg/m2 is considered morbidly obese (MORBID OBESITY). (Experimental Factor Ontology, EFO_0001073)
